# Pancreatic steatosis

Organism: Homo sapiens
Source: Human Phenotype Ontology gene annotations

Fat infiltration in the pancreas.

Genes with this phenotype in their diseases (2):
- PSMD12 (proteasome 26S subunit, non-ATPase 12): Stankiewicz-Isidor syndrome (OMIM:617516, 1/1)
- DNAJC21 (DnaJ heat shock protein family (Hsp40) member C21): bone marrow failure syndrome 3 (OMIM:617052, 1/4)

Identifier: HP:0033757
Synonyms: Fatty pancreas; Non-alcoholic fatty pancreatic disease; Pancreatic fatty infiltration; Pancreatic fatty replacement; Pancreatic lipomatosis; Pancreatic lipomatous pseudohypertrophy
Parent terms: is a Abnormal pancreas morphology
